microRNA set: RNF125
Species: Homo sapiens
Database: miEAA, NPInter mature

microRNAs (44):
hsa-miR-103a-2-5p hsa-miR-107 hsa-miR-129-2-3p hsa-miR-151a-3p hsa-miR-15a-3p hsa-miR-15b-3p hsa-miR-15b-5p hsa-miR-16-1-3p hsa-miR-181a-3p hsa-miR-181b-5p hsa-miR-181c-3p hsa-miR-181d-5p hsa-miR-186-3p hsa-miR-195-3p hsa-miR-19b-1-5p hsa-miR-204-5p hsa-miR-211-5p hsa-miR-2116-3p hsa-miR-216b-5p hsa-miR-224-3p hsa-miR-29a-5p hsa-miR-3121-3p hsa-miR-3148 hsa-miR-3164 hsa-miR-328-3p
hsa-miR-409-3p hsa-miR-421 hsa-miR-424-3p hsa-miR-424-5p hsa-miR-4262 hsa-miR-493-3p hsa-miR-497-3p hsa-miR-498-5p hsa-miR-503-3p hsa-miR-514a-3p hsa-miR-522-3p hsa-miR-543 hsa-miR-548o-3p hsa-miR-549a-3p hsa-miR-582-3p hsa-miR-637 hsa-miR-6838-5p hsa-miR-875-3p hsa-miR-892a
